# regulation of endothelial cell apoptotic process

Organism: Macaca mulatta
Source: Gene Ontology annotations
Aspect: biological process
Evidence codes: IEA electronic annotation

Any process that modulates the frequency, rate or extent of endothelial cell apoptotic process.

Genes annotated directly (2):
- TEK (TEK receptor tyrosine kinase): involved in, IEA
- TNF (tumor necrosis factor): involved in, IEA

Further genes annotated to more specific terms (39):
AKR1C1, ANGPT1, CD160, CD40, CD40LG, ECSCR, F3, FASLG, FGA, FGB, FGG, GAS6, GATA2, GATA3, GPER1, ICAM1, IL10, IL13, IL4, ITGA4, KDR, KRIT1, LOC711440, MAPK7, NFE2L2,
NGFR, PAK4, PDCD4, PDPK1, PLCG1, PRKCI, RAMP2, RGCC, SCG2, SERPINE1, TGFB1, THBS1, TNFAIP3, TNIP2

Identifier: GO:2000351
Synonyms: regulation of apoptosis of endothelial cells; regulation of endothelial cell programmed cell death by apoptosis; regulation of killing of endothelial cells; regulation of programmed cell death of endothelial cells by apoptosis; regulation of programmed cell death, endothelial cells
Parent terms: is a regulation of apoptotic process
Regulates: regulates endothelial cell apoptotic process
Child terms with annotated genes: negative regulation of endothelial cell apoptotic process (22); positive regulation of endothelial cell apoptotic process (17)
